luteinization
Gallus gallus, Gene Ontology annotations

The set of processes resulting in differentiation of theca and granulosa cells into luteal cells and in the formation of a corpus luteum after ovulation.

Identifier: GO:0001553
Parent terms: is a ovulation cycle process; part of female gonad development
Child terms with annotated genes: progesterone secretion (3)
Aspect: biological process
Evidence codes: ISO sequence orthology

Genes annotated directly (1):
- FZD4 (frizzled class receptor 4): involved in, ISO PMID:11044615

Further genes annotated to more specific terms (2):
INHBA TGFB1
